Organism: Drosophila melanogaster
Source: FlyBase gene groups

Members (4):
Kap-alpha1, Pen, Kap-alpha3, alphaKap4

Gene group: Alpha importins (IMA)
Identifier: FBgg0000705
Parent terms: subgroup of Importins (IM)
